SRPK2 (SRSF protein kinase 2)
Homo sapiens, KEA3, PhosphoSitePlus 2021 library

Content: substrates from PhosphoSitePlus

Substrates (4):
- ACIN1 (apoptotic chromatin condensation inducer 1)
- LGMN (legumain)
- MAPT (microtubule associated protein tau)
- SRPK2 (SRSF protein kinase 2)
